Relations of Homo sapiens TMEM254 in curated interaction databases, through Pathway Commons

TMEM254 interacts with AQP6 (IntAct/BioGRID) [PMID 32296183]; ARL13B (IntAct/BioGRID) [PMID 32296183]; ATP6V0E1 (IntAct/BioGRID) [PMID 32296183]; BCL2L13 (IntAct/BioGRID) [PMID 32296183]; BIK (IntAct/BioGRID) [PMID 32296183]; CD74 (IntAct/BioGRID) [PMID 32296183]; CD79A (IntAct/BioGRID) [PMID 32296183]; CERS4 (IntAct/BioGRID) [PMID 32296183]; CPLX4 (IntAct/BioGRID) [PMID 32296183]; CRYAA (BioGRID) [PMID 24453475]; EBP (IntAct/BioGRID) [PMID 32296183]; ELOVL4 (IntAct/BioGRID) [PMID 32296183]; FAM209A (IntAct/BioGRID) [PMID 32296183]; FKBP8 (IntAct/BioGRID) [PMID 32296183]; FNDC9 (IntAct/BioGRID) [PMID 32296183]; GPR152 (IntAct/BioGRID) [PMID 32296183]; GPX8 (IntAct/BioGRID) [PMID 32296183]; IFNGR2 (IntAct/BioGRID) [PMID 32296183]; IL3RA (IntAct/BioGRID) [PMID 32296183]; KIF20A (BioGRID) [PMID 31586073]; LEUTX (IntAct/BioGRID) [PMID 32296183]; LHFPL5 (IntAct/BioGRID) [PMID 32296183]; MFF (IntAct/BioGRID) [PMID 32296183]; MMGT1 (IntAct/BioGRID) [PMID 32296183]; MTIF3 (IntAct/BioGRID) [PMID 32296183].
TMEM254 interacts with PAGE1 (IntAct/BioGRID) [PMID 32296183]; PLP1 (IntAct/BioGRID) [PMID 32296183]; REEP4 (IntAct/BioGRID) [PMID 32296183]; RETREG3 (IntAct/BioGRID) [PMID 32296183]; SAR1A (IntAct/BioGRID) [PMID 32296183]; SEC11C (IntAct/BioGRID) [PMID 32296183]; SLC16A2 (BioGRID) [PMID 32296183]; STOM (IntAct/BioGRID) [PMID 32296183]; STX1A (IntAct/BioGRID) [PMID 32296183]; SYT1 (IntAct/BioGRID) [PMID 32296183]; TMED8 (IntAct/BioGRID) [PMID 32296183]; TMEM14B (IntAct/BioGRID) [PMID 32296183]; TMEM237 (IntAct/BioGRID) [PMID 32296183]; TMEM31 (BioGRID) [PMID 32296183]; TMEM45B (IntAct/BioGRID) [PMID 32296183]; TMEM51 (IntAct/BioGRID) [PMID 32296183]; TMEM79 (IntAct/BioGRID) [PMID 32296183]; TMX2 (IntAct/BioGRID) [PMID 32296183].